Transcription factor: POU3F2 (POU class 3 homeobox 2)
Species: Homo sapiens
Database: ChEA3 tissue library, hematopoietic
Content: genes co-expressed with the factor in samples of this tissue

Co-expressed genes (300):
AC004987.9, CIT, RMP64, PSMC1P5, CEP15, RP11-314A20.1, MIIP, LILRA4, SRP68P1, HSPE1P27, AC073063.10, DUSP9, OTX2, EMILIN3, PHB1P20, EEF1A2, BCL2L11, ANG, SRP68P2, C2CD4C, LINGO1, NKX2-2, SOX2, KCNJ4, PALM3,
AC004938.5, KCNS3, KIF1A, HOXC13, RNASE6, AMYP1, SYPL2, SOX14, CSNK1G1, NKX6-1, POU5F1, SPIB, FEZF1, RPL35P8, RP11-729L2.2, GPC3, GOLGA2P7, RP11-746P2.3, MYOF, SRP68, KISS1R, C1QL4, CCNO, GBX1, CAMSAP3,
ART5, COL2A1, ARHGEF25, OR8G5, ATOH1, MAP7D3, SMIM10L2A, AMIGO3, HS6ST2, SNCB, SOX21, B4GALNT1, GSTM3P1, CBS, VAX2, PER3, ARL6IP6, AC018641.7, TMEM59L, TMEM54, FAM131C, DLX5, RP11-77G22.2, SDHB, ABCG4,
GPRC5B, PEG10, CFL1P4, LA16C-60H5.7, SLC26A10P, CTA-268H5.9, RP11-31H5.1, HMGB1P28, OR9Q2, VPS26BP1, RP11-496I2.5, ZKSCAN7P1, SHISA3, GABRA5, SMPD4P2, FOLR1, RPL21P43, CTD-2553L13.7, SPHK1, RP11-178C3.8, COL4A4, NALF2, RP11-567G24.1, CSAG4, RP11-201O14.2,
ZBTB12BP, CTB-60B18.10, RP11-290P14.2, RP11-76H14.5, PPM1AP1, LGR4, POPDC3, SLC22A13, RP11-152F13.10, GPC4, FOXD3, PTPRU, RPL4, PSAT1, AXL, RP11-1084J3.3, HOXA13, GNG13, OSBPL9P4, ELOVL2, OR51B4, MTND2P9, ARL6, ERICH2, RNASEH1P2,
ZNF148, PRIMA1, TBX18, YWHAZP2, IGF2BP3, PPIAP19, CGB3, RP11-31H15.2, RP11-146E13.5, CTD-2122P11.1, KCNC1, ASPNAT, IL17F, SP3P, JAG2, CTC-320C6.1, SCARF2, SVIP, IL22RA1, HAO2, FAM187B, B4GALNT4, CTXN1, LSR, DNAJC30,
GPR15LG, AWAT1, OR10D1P, ROR2, CTD-2116N17.1, DLX1, SH3GL1P1, RPL19P13, ELOA3BP, DUXAP6, RP11-462H3.2, RIMS4, RFPL4AP1, ASS1P7, RP11-263F14.3, NKX1-1, MROH2B, AC004945.1, OR6V1, OR2J2, SPMAP2, PRAMEF8, TMED10, ATP5MGP7, AC002069.6,
CNN2P12, GCNT1P4, ELSPBP1, RP11-39H3.1, RP1-215K18.4, ADAM24P, RP1-154J13.3, YR211F11.2, IGLVVI-25-1, RP11-536P16.4, OR2V2, OR4X1, SPRR4, RP11-536P16.8, RP11-21I4.2, OR51A2, NMNAT1P5, MEMO1P4, RAB5CP2, RNF112, UBE2MP1, GAS2L1P1, RP11-54P19.1, ZNF362, OR2H4P,
SMTNL2, OR51F5P, GPR6, GAST, CH17-118O6.4, CCT8L2, FDX1P1, OR52J2P, PACSIN3, KLHL38, AL008723.1, FOXN3P1, RP11-402P6.3, RP11-402P6.4, PHB1P21, BCL9P1, OR2L3, RP11-444B24.2, ACD, ZNF859P, RBMXL3, RPL5P21, GBX2, APCS, OPN4,
NEUROD6, COX6B1P6, AC097463.1, TUBB2B, RP11-1379J22.7, HS6ST1P1, OR2L5, SALL3, RP11-598O8.1, P2RX2, HJV, NOC2LP1, OR51F4P, RP11-719N22.1, ZNF402P, ABCA3, HNRNPKP4, RP11-521C20.1, RP11-1H8.6, RP5-1158E12.2, HSD3BP5, AKR1B10P1, ZIC2, AC024082.3, RP11-707E21.1,
BARHL1, OR7E155P, ZNF300, ZBTB8OSP2, GAGE2A, SH2D5, PPP1R26P4, DGAT2L6, VCF2, CFHR4, ASB9P1, OR4K14, RP1-153P14.3, GREP1, GAGE12F, GAGE12G, ALDH1A2, RP11-566K19.11, COLGALT2, OR52B4, OR51T1, ZNF733P, RP11-432M8.14, VN1R79P, SRD5A3P1,
POLD3, RP4-808O4.2, RP11-959F10.4, SNX18P1Y, SCGB2A1, DAZL, NPM1P14, RP11-30H9.1, RP1-142F18.2, HOXD13, SEPHS2, ASNS, CBARP, KRT8P11, RANBP1, YWHAZ, HOXD4, ABCB10P4, OSBPL9P3, ASAH2, ZNF250, UBE2M, VN1R68P, FGF20, FTH1P3
